Organism: Homo sapiens
Source: GTRD 20.06 (part 3 of 4)
Method: at least one ChIP-seq meta-cluster of the factor in the promoter, -1000 to +100 bp from the transcription start site

Bound genes, continued:
MUC4, SPO11, RECQL5, ENSG00000267022, DIAPH3, SCAI, SUPT5H, PTP4A1, LRRC42, TRIQK, PARS2, MAPK7, PIWIL4-AS1, PDXDC2P-NPIPB14P, MAPKAP1, SH2D7, AC091133.3, DEGS1, SRD5A3, ZNF674, ENSG00000275613, MYL12-AS1, RLBP1, COMMD10, NDOR1,
C22orf39, TMEM231, AARSD1, LMOD1, GATA5, NUDT15, TMEM259, CDC14A, ZBTB3, ARHGAP11B-DT, SOD1, RPS15A, Vault-3, XPO7, DNAAF1, ORC3, ENSG00000119660, KPTN, CYP11A1, STX16-NPEPL1, LYPLAL1-DT, ANG, EPS15L1, AC005162.2, SYT12,
COG7, ENSG00000283577, ZNF30, TSPYL1, LMTK2, ENSG00000283040, MRE11, TK1, AC012358.3, CERS2, RNU7-73P, ENSG00000259522, MANBAL, ZNF891, ENSG00000279114, PEX12, LRRC37B, NDUFS6, SH3BGR, SNX9, RPS4X, BET1L, LINC03100, ENSG00000176222, SGSH,
GATM, GZF1, KNTC1, ATP5F1E, Y_RNA, FSTL4, RB1-DT, ACOT8, Z99774.1, ENSG00000260526, EGLN3, AC134349.1, LRP10, FA2H, PHAX, ENSG00000224040, AL451049.1, AC110769.1, SLC68A1, ENSG00000213560, BAMBI, STRIP2, TUBD1, RWDD2B, CNOT6,
NVL, MESD, SPTY2D1, PENK-AS1, RAD51D, TSPAN10, ENSG00000250853, PTPN11, ENSG00000213761, UGGT1, RPL30, PLAAT1, KDSR, NOP58, ATXN2-AS, GNA15-DT, RN7SL40P, TXNIP, VARS2, OSBPL8, HAX1, TP53, ZDHHC14, TGDS, PXT1,
ST13, MIGA1, CSKMT, LOC124903931, STEEP1, LOC124900452, CDKAL1, FBXO33, PRKG1-AS1, EMC1, ASB16-AS1, EXD3, TBC1D15, RUBCN, TYW5, IGSF9, EHMT1, FBXO45, MRPL13, PCNA, WDR62, ENSG00000227803, KMT2D, RALGAPB, FLT3,
LOC105369728, RBAK, URGCP, SPR, SIL1, COQ9, H2BC16P, ZNF446, CWF19L2, LINC00473, ASCC2, FAN1, PLPBP, ENSG00000258101, FPR2, SUPT16H, PFN1, AL355075.4, RPRD2, GUSBP1, FLJ46284, SULF1, IGHV1-18, AMZ2P1, SARAF,
LOC124904072, PSMD14, HOTAIR, MROCKI, NDUFS8, ISOC1, ROR2, LINC01145, PNPLA8, H2BC21, DDIT3, LARS2, GDF15, HIF1AN, C8orf33, HOOK3, LAMP2, ENSG00000235237, RSRC2, MTFR1L, SLC26A2, SLC41A3-AS1, BANP, TPST1, COX15,
PSME3, ABCA4, MRPL53, COMMD3, RAB7B, KYAT3, KCNH2, ENSG00000267751, GPN2, ENSG00000260371, HEXIM2, ENSG00000269038, ACADS, NUDT8, MOB3A, AC007014.2, KIAA1614, MNS1, CDC50A, ENSG00000248215, APBB1IP, AC018926.2, ENSG00000232789, RBM19, HIPK1-AS1,
SESTD1, NKAPD1, NCS1, DNAH7, CRYZL2P, GEMIN7, PTK7, SHQ1, SH2D6, SNX30, NOL9, RNF6, RNF149, KLC4, MRPL1, EPIC1, LRRN1, TTYH1, ADGRG4, KPNB1, NOXO1, RAB30, SDR39U1, ENSG00000230294, SNX5,
COL20A1, AC246785.3, INPP5A, FAM174B, AGPS-DT, XPO5, ZNFX1, ZNF398, GCC2, SLC9A3, RECQL4, C1orf52, PPIE, BMP2K-DT, GCN1, ENSG00000248925, IPO9-AS1, RELL2, CLPTM1L, AL139130.1, KRTCAP2, ARFGEF3, OXR1, RNF220, DENND1A,
PMEPA1, ZNF263, MCM9, MIR191, FANCG, DTX4, VPS37D, ENSG00000251591, GTPBP6, AKAP3, NUP62, AC079305.3, DCAF6, NENF, MKRN3, B2M, RPPH1, ENSG00000223745, ENSG00000261067, WASHC2FP, DCP1A, MAPK9, SERINC4, NPRL3, RN7SL832P,
LRMDA, NDUFV1, PDSS2, XRCC1, ENSG00000224479, WSB2, ACTL6A, MED30, UCK2, RNPS1, CLCC1, ENSG00000278421, EFCAB7, TP53BP2, RC3H1-DT, PIK3R4, RGS3, NFKBIL1, LOC105371062, LINC01623, CFAP57, CTSB, MRPL2, EIF3A, ARHGEF2,
HERC4, CA2, RIC8B, ENSG00000237746, TRIM43CP, PKD1, SNORD59A, MRPL45, CCDC71, UBL7-DT, CES2, FHL2, ENSG00000259931, ZZZ3, PAK1IP1, ZBED5, MRPS11, ENSG00000269032, CUL4B, ENSG00000241353, RPA3, BBIP1, ENSG00000235790, NUDT16L1, ENSG00000205414,
REXO2, AL021878.2, ENSG00000259370, CERS4, VPS35, RNASET2, KNL1, SEC24C, PLEKHA2, NRCAM, AKIRIN1, TMEM50A, POMT2, AC211476.2, RNVU1-15, LAMTOR1, ENSG00000269859, EXOG, AL512604.3, DDX11-AS1, AC130650.1, PTENP1, C2orf42, ENSG00000279799, AL008635.1,
WDR11-DT, AC007922.1, ENSG00000259984, ENSG00000255563, ENSG00000272888, SUPT3H, MBD6, BRF2, NFE2L3, ADAMTS19, BOLA3, URB2, ENSG00000259570, DRC5, CTU2, AP001005.3, STON2, AP3M1, ATP2B2, XRCC2, LINC01778, FMN2, TUBB4B, NFE2L2, RPS27A,
ZNF274, TENT5C-DT, C11orf65, CHCT1, KATNBL1, ANP32AP1, DCLRE1B, NRN1, RNU6-497P, SLC7A6OS, LIN7C, AKAP19, AKAP1, MRPL49, NUFIP1, ANKRD46, ENSG00000259709, NT5C3B, ENSG00000259546, ENSG00000116957, KLC1, NUFIP2, ENSG00000217783, ZNF107, TAF7,
AC011815.1, BRF1, ARRDC3-AS1, AC133550.3, CRYBG1, SMARCD2, TRIM24, ENTPD4, CENPK, SETD4, ENSG00000236442, TPCN1, RPP40, TBL3, FNIP1, ENSG00000267422, TMEM135, ACP1, DNAJC14, SLC15A1, SIGLECL1, MIR3646, IST1, PPP2CA, AC011465.1,
TTC5, HDAC4-AS1, FRG1BP, EFR3A, MPHOSPH9, DTNA, LINC00863, DZIP1, UBC, MGAT4B, ENSG00000213187, POLR3G, DNAJA1, VCP, PPP3R1, APOL4, YTHDF3, LNPK, FMC1, SMYD3, BPNT1, TOP1, ABHD5, CDKL3, DEPDC1B,
CMIP, AC008764.6, RN7SL1, KTN1-AS1, LOC124900178, MIR4522, TTLL11, AC095057.2, SLC30A9, RABEPK, GS1-24F4.2, CPB2-AS1, ABRAXAS1, TMEM106A, PLXNB1, TLK2, GUSBP2, RNF157-AS1, SNORD15A, DDX17, ZNF24, AL031710.2, CENPH, RORA-AS1, KICS2,
CNN1, FANCD2, GPD2, ZNF66, ZNF764, AC005332.1, QRSL1, ENSG00000261439, GEM, CEP63, CDR2, ENSG00000250790, PLA2G6, MACF1, ENSG00000253924, MEGF10, ORAI1, RNVU1-34, CTCF, LINC01686, LOC124906712, RAB3GAP2, CYP2E1, CRLF3, ZNF85,
AMD1, C12orf76, PIGC, RABEP1, GTPBP2, MKLN1, AC010809.2, MAFG, ENSG00000256963, C2CD4C, SUB1, DHX8, CSNK2B, ENSG00000229331, NPC1, ENSG00000225355, AL157904.1, YEATS2, C19orf12, MIR142HG, INTS3, ENSG00000272677, LCORL, DENND6A-DT, HOXB3,
SELENOOLP, DCXR-DT, RPL32, ENSG00000229046, UTP11, SFR1, PSMG3-AS1, ELP2, TMEM25, TMEM11-DT, NUBPL, ENSG00000249056, ATP6V1B1, POP1, NMRAL1, DHFR2, ZFAND1, ENSG00000231549, LGALS8, ZNF180, HTRA2, ACLY, CCNJL, SPICE1, ASIC1,
ENSG00000254791, TAF11, SEPTIN9, CD99, GSDME, OXCT1, ZNF596, KCTD13, TMUB2, ZBTB17, CEACAM21, LRP12, RN7SL417P, ZNF70, SLBP, IL18R1, ENSG00000254670, WDR83, RBM12B, OCRL, PLPP3, ENSG00000237945, PSKH1, ABCC8, ENSG00000262470,
ZBTB24, UTP20, NEAT1, LSM7, LINGO1, BOLA1, ZNF542P, AMN1, MIEN1, RPL13, MUC19, ZBED6, RPL7L1, DUSP16, HVCN1, RNASE4, DNAJC16, DENND4C, PRH1, PCBP2, ANKRD19P, DNAJC18, CPNE3, METTL22, SLC9B1P3,
SZRD1, ADPRS, SNX29, ENOPH1, TMBIM4, LINC01206, LSM10, SNRNP200, ST8SIA1, TDP1, RPL22L1, BMI1, CD63, SHLD2P1, ZNF684, ENSG00000221990, GMPR2, CAMKK2, STIMATE-MUSTN1, RERE, CANT1, IRAK2, PSMA3, LINC00906, AC009505.1,
COXFA4L3, ENSG00000178882, FANCL, ZNF669, GFPT1, ZNF670, RCN2, TJP2, FAHD2A, DDX25, MKLN1-AS, GDI1, CHMP2B, TMEM14B, PINX1, STX4, NPLOC4, VEZT, ENSG00000230046, AGBL2, EIF1AD, ATF6B, TANC1, XPOTP1, EIF2B1,
TNK2, DPH5-DT, TMEM167B, PCYT1B, ZSWIM7, STOML1, MARK2, OTUD7B, ENSG00000254692, TOP3B, TRAP1, ZNF687-AS1, ENSG00000282988, SNX13, BLOC1S5, FBXO38, AC002310.4, CEP83-DT, SLC6A9, MCTS1, H2AC16, RNF212, ENSG00000282836, IRF2, RBL1,
RUSF1-DT, VPS29, RAB23, KCNJ12, SOS1, PCYOX1L, MARCHF6-DT, ENSG00000256591, PLXDC1, DNAJC19, CPLANE1, TES, NRXN2, CENPW, FGFR4, RPL5, UTP3, VTRNA2-1, FOXK2, MRPL57, ENSG00000225745, UQCRC1, RPL39, LEKR1, DTNB,
NFIA, JSRP1, TUBA1C, HAT1, ENSG00000267532, DTWD2, CIAO1, C19orf47, MRPL46, TRIP10, OFD1P17, AL691403.2, UFD1, KLK3, PPM1A, ELAC1, POGLUT3, DFFA, NR3C2, ENSG00000228624, ADGRA3P1, SLC2A11, FLCN, MAF1, NEK1,
RNF144A, SPPL3, TRIM11, RNF170, ZNF343, AC061709.2, TRAK1, USP12, ARHGAP4, UBL5, SERP1, CD244, GPATCH2, ENSG00000158169, ZFAND3-DT, SEC23IP, STT3A-AS1, GORASP1, UBE2J1, PIGN, SCO1, HSPA1B, KIF5B, KRAS, ISLR2,
ENSG00000267526, ACSL3, PI4K2A, EEF1B2, ZFYVE19, ENSG00000170919, SNORA16A, ENSG00000277129, ENSG00000279326, AL353708.3, ANKRD13B, AL445471.2, RBM15, FAM193A, RFX1, ENSG00000128692, NELFCD, PBRM1, C11orf21, LOC124907725, CIDECP1, ENSG00000267676, ZNF506, USH1C, SFT2D2,
ZNF833P, TIMM44, DUSP1, ENSG00000257896, KBTBD4, WDR81, AL031665.2, ENSG00000223635, APBB2, TMEM263, SS18L1, ENSG00000243495, ITFG2, KALRN, CROT, CPT1C, AC243585.2, SPRY4, PYURF, STAT1, ENSG00000242147, RPL18A, WDR1, NOL7, TBCCD1,
BRD2, SRRM1, CCDC117, NCBP2AS2, ENSG00000258704, LTN1, MRNIP, GRAMD1B, H2BC5, AC009163.7, KRT10-AS1, DPP9, EIF1, STEAP1, ATG13, LNCMB2, MBD5, RYR2, EPB41L2, ZNF648, DR1, MKRN2, CEP192, AL033381.1, SAMD8,
CTSL, PGS1, SLC38A6, RPL24, LIMS1, TBC1D5, RGS19, OPN3, REV3L, RANBP6, METTL6, NME1, ENSG00000250666, GOLGA7, CSF1, AL442125.1, RC3H2, WNK2, FAM162A, FIZ1, ENSG00000251508, ZC3H11A, SLF2, SYF2, HECA,
MOCS1, POR, PCNX1, WDR27, FTL, ABCC5, TMEM69, FLG-AS1, FASTKD5, CCNB2, RPL17, MAP3K8, ENSG00000264093, ENSG00000271727, VANGL1, PARP6, BAIAP2, MATN2, EME1, TAF1C, RNA5SP301, ALKBH8, LINC03095, RNVU1-2, KPNA1,
GMCL1, POMT1, GTPBP3, GSS, ENSG00000261832, SRSF5, AP1B1, ANKS6, FAM185A, CDK12, FRRS1, MCEE, UBTF, TANGO2, STK4, MIR4795, PGAP2, CLCN6, EMSY-DT, FRA10AC1, ATRN, LYPD4, CCDC126, ZNF582-DT, RAB8A,
SLC7A5, PPP1CC, RNF10, CELA1, AC138956.2, CENPT, NQO1, FAM199X, HIBCH, PTBP3, CARS1, ARHGEF11, EIF4EBP2, KCTD6, JPT1, GLI1, USF2, ENSG00000231770, SLC30A10, OSTC, LEF1, UBQLN4, TTC21A, STIM2-AS1, TBC1D20,
CEP170, ATF6-DT, HEBP2, ENSG00000259773, ENSG00000254388, ENSG00000234174, RCC2P8, KIAA0753, DNMT1, AC020659.2, ZFP90, STOX1, TECR, SNHG20, LOC101927702, RNA5SP488, AL109945.1, MRPL40, PLPP6, LINC02218, LOC105372165, GNPTG, ENSG00000271040, NFKBIB, ENSG00000253377,
ATL2, SIX1, TMEM191C, KHSRP, LINC-PINT, POLE2, AL161638.2, FO704657.1, ARSK, RPL22P20, EXOSC3, LPCAT3, SNORD101, AC005225.1, CREBRF, ENSG00000215790, FIP1L1, CPPED1, TRAPPC12, DHX35, RHBG, ENSG00000144455, USP36, TMEM147-AS1, SLC31A2,
MTCL3, PGAP1, NSUN6, ENSG00000269388, RGS11, DDX39B, ABHD3, MIS18BP1, ENTPD8, HNRNPU, FLOT1, C8orf58, DDHD2, PGM3, RABGGTA, ARRDC1, SPOUT1, RNFT1-DT, RAB4B, KAT14, DCAF8, TBK1, TMEM234, AL139412.1, ACSL6,
PWWP3A, GSPT1, ATP23, ENSG00000232380, BCDIN3D, ENSG00000247199, IDH1, ENSG00000139323, ZNF791, ICE2, NQO2, TIGD6, TRMT1L, POP4, SHKBP1, CENPI, ENSG00000255432, MAN1A1, CYCS, CCDC174, VAMP4, RFESD, ST8SIA2, NUP133, SCN4B,
MED31, SPAG1, ENSG00000279283, RHOH, ENSG00000171714, TRPC4AP, SUV39H1, COPZ1, UTP6, NAPA, FAXC, ARL1, MTCH1, RGS5, PIWIL1, RUMY2, MED12L, EIF5, XPNPEP3, PENK, AL049780.2, STAM2, KAT2B, RAB2A, LOC124906892,
MED21, ANAPC4, CHMP4A, ATP1A2, YLPM1, ATP6V1D, DDX19B, CDAN1, SDHD, USP31, REC8, MIR4727, ADGB-DT, GLB1L, ENSG00000279140, NPW, ITGB1, OCIAD1, SLC30A4, TRBV7-9, UQCRB, MAGI1, SLC38A9, SPINDOC, AC051619.8,
ATXN7, DNMT3B, RSRC1, DLGAP1, FAAP100, ZNRF2, MAD2L1, SIRAL1, MRPL58, TSC22D1, KLK10, ADGRF1, ARHGAP17, ENSG00000276141, ZNF610, HNRNPF, TAF6, ENSG00000215878, STX3, ENSG00000225336, ZNF175, CHCHD6, AL358790.1, CCDC97, CFLAR,
MIR9-3HG, P4HB, PDXDC2P, PTCD3, BTF3L4, PRRG2, PPP4R1, PISD, SPATA4, GET4, MSL1, PSAP, MIR4251, ENSG00000248334, MIR4525, RASGRP2, ENSG00000239445, EGR1, DNAJB1, NOPCHAP1, HACD3, GSE1, ZFHX4, RPGR, MAN1B1-DT,
ZNF7, ZNF746, TRIO, GNPNAT1, PDIA5, ODR4, CEP162, CXCL3, ZNF607, INPP5E, AMMECR1, CHD1, ATP5MC3, MTF2, CCDC28A, RAD52, ANKRD36C, MIR6085, CCDC137, NSD1, ENSG00000266969, KPNB1-DT, ZDHHC6, POM121, ITLN1,
SOBP, NUTF2, TFAM, ENSG00000234350, ENSG00000255872, DCP1B, SEC61B, B3GALT1-AS1, DNAH1, SMARCC1, MLF1, AC008406.2, ZNF430, GPBP1, ENSG00000261303, NIPBL, FAM171B, DYNC1I2, KIZ, TIPIN, ENSG00000267048, ENSG00000225422, ADRM1, ERC1, LAMA1,
CEMIP2, BIN3, SMARCA4, AC027644.3, FAM110A, ARID3A, ADAMTSL4, BLMH, ZNF652-AS1, AEBP2, AC022148.1, ARFGAP2, CDKN2AIP, AK3P4, LINC00174, POP5, WDR90, ENSG00000254553, TSGA10, AC005393.1, ENSG00000259943, MAP7-AS1, LZTS3, ZNF154, WDR26,
ETV4, MRPL47, PEPD, UBE2T, DAP, WDR6, AEBP1, ANKHD1-EIF4EBP3, ARHGAP9, ENSG00000271943, HSPA4L, ELAC2, LOH12CR2, PLS1, ENSG00000255145, KPNA3, ZNF552, CDS2, CDIPT, PRKRIP1, CCDC6, C1GALT1C1L, RNA5SP69, DDX6, FAM227B,
RHEB, VTRNA1-3, EPS8L2, POLR3E, ZDHHC21, SHCBP1, RPL32P3, ENSG00000242387, ORC5, RPN1, TMEM126A, ENSG00000250461, AL591926.5, AZIN1, FKRP, MFAP4, RPLP1, AC131159.1, CPSF2, SLC4A11, PRXL2B, USP34, TM9SF3, AC233280.1, TIMCC,
ZMYM6, ICAM4, CDADC1, HSD17B7, AP1G2, FAM222B, TTC41P, ERCC6L2-AS1, DNAH14, BUD13-DT, GPHRA, TBC1D8, CDC42, AC068790.6, TNFRSF17, SLC60A2, CEP83, AFDN, LEPROT, ENSG00000232101, CLEC4G, TAF3, LINC01448, MINDY2, WDSUB1,
AKAP13, THAP1, HEATR1, ENSG00000248180, AC069213.1, MIR4512, NFE2L1, RFC2, PGLS-DT, TOPBP1, ZPR1, DNM3, MCM8, UBQLN2, MNAT1, STAG3L5P, ENSG00000267376, ZBED5-AS1, RIMOC1, NSMF, MTMR3, SRP14-DT, GHR, SPINT2, CSF2RA,
PROSER3, DENND1C, FAM53A, XRRA1, ENSG00000283142, ENSG00000279901, ENSG00000224097, IGF2, WIPF2, LOC115308161, RALGAPA1, PSPH, TSR2, OAZ3, SCARB1, STT3A, POMZP3, CYB5R4, ATF4, OFD1, EGFL7, TMED10, ZMPSTE24, RAD1, CNGA3,
CRYGC, HNRNPDL, BTAF1, SCMH1, DPF1, ENSG00000234332, COASY, RPS10, FAM161A, DHX34, PKP4, MIR605, GORAB-AS1, RALB, TMEM198B, LGALS3BP, ZNF426-DT, EXO5, DIRAS3, SNRPA, MIR3190, TCEA1, AGPAT4, HSPA14, AC239799.1,
FLT1P1, PELI3, ZNF84-DT, FREM3, AHRR, ZNF181, UQCC1, SLC38A2, RAB6A, ABHD11, ARMC10, LINC01194, LINC02288, GET1, DCP2, PAAF1, ENSG00000241661, ANKRD35, ZNF92, RPL23AP82, BEGAIN, CDC6, AC117394.2, ASPRV1, FOCAD-AS1,
EXOSC2, LOC122526780, IMPACT, PSMD6, GALC, TMX4, HDAC7, MPV17, KRT7, CARHSP1-DT, MRPL51, MUC1, USP14, NUP210, ENSG00000171570, SEPTIN5, F11R, PPP4R4, WASHC2C, ENSG00000186448, CKAP5, CAST, PEX5, GPR199P, MTHFR,
CDK18, IPO11, ACTN1, FBXL13, IFT172, GADD45B, ENSG00000253618, COPG1, RTL8A, MEF2A, GALE, SEC14L1, REV1, S100A7, RPL13A, HEMK2, GPHA2, RPRD1A, PI4KAP2, ZCCHC24, PTDSS1, BRIP1, UQCC6, LSM5, XPC,
CASP8AP2, KIF6, ZNF789, TMEM50B, HNRNPR, ELAPOR1, UTP23, ENSG00000215802, COL27A1, SAMD13, SPTBN4, MED27, LINC03034, NDUFA3, CCNI, MYC, TBC1D19, AL365181.1, TBL2, HMGB3P22, NTAQ1, MYO1F, UBXN2B, ENSG00000261723, ATP1B3,
SNHG15, TMEM269, VPS36, PREX1, KIAA0586, DENND2B, SRSF1, TJP3, POP7, ENSG00000273270, ZNF138, ADCK5, RNF185, SVIL-AS1, MTMR2, JOSD2, C1orf74, POGK, FCSK, MGAT1, ATIC, TBC1D25, LASP1, NCBP2, ZDHHC18,
HMGN2, C9orf85, ADCK1, AC063976.1, CLN6, CABLES1, ENSG00000278013, UQCC5, EIF1B, ENSG00000105793, ITGA3, FAM76AP1, CHURC1, RFWD3, ENSG00000254489, MTCO1P27, SPAG9, ZNF747-DT, CDC27, RAD21, AC068724.1, HEATR5A-DT, AC016831.1, LOC124900421, NHP2,
DNAJC6, NDUFC2-KCTD14, NDUFAF4, ENSG00000225531, AGPAT2, RNF167, MFAP5, ZNF585B, ABHD14A-ACY1, AC091045.1, KLHL6, FAM21EP, AF213884.3, ENSG00000100101, SRA1, KLHL8, CNOT8, NR2C2, H2BC6, U2SURP, PRPF39-DT, MMP17, ABT1, BLZF1, TRMU,
ENSG00000237978, AURKAIP1, NR2F6, P2RX1, SRSF7, TCTA, RBSN, INTS6L-AS1, TRIM2, LAS1L, ISCU, MKI67, EI24, C19orf38, PPP1R10, DSN1, TAF1B, ENSG00000217805, SPSB1, TMEM127, CSGALNACT2, GTSF1, UQCR11, CATSPERD, USP25,
LRRFIP1, LMBRD1, EML6, FBXO22, ENSG00000187172, HNRNPUL2-BSCL2, C2CD5, RPS2, RINT1, ZNF10, ENSG00000279433, PSEN2, RAP2C, GAS5, LINC01128, MRPL10, SLC30A1, ENSG00000258256, UBA2, NUDT16, ZCWPW1, EVI5L, MIR3137, GJC1, FAM78A,
PCBP4, CD320, VPS54, ZNF547, TRUB2, FGFR1, ENSG00000273137, POLE3, DGKH, RPL9, NUP50, BCAN-AS2, ANKRD49, RBM18, HDDC2, HIVEP1, ENSG00000230658, TYW1B, CROCC, RBM27, CCT6P1, STAG3L3, CHRM3-AS1, TNPO1, LSM11,
CLK4, BOD1, SAR1A, ATP6V1G2-DDX39B, SFRP2, EPAS1, ASPH, FAM149B1, ENSG00000258253, PCBP1, SIRT5, TSNAXIP1, RNY3, RN7SL448P, LMBR1L, EOLA2-DT, IGLV1-47, EXOSC9, TSPAN9, ADAT2, IL17RB, PBK, TXNDC15, DIP2B, FAM81A,
FAM117A, YWHAG, AL118558.3, ADPRHL1, RPL4, ENSG00000259498, MPC2, SH3GL1, LOC124900398, TRCR1, RN7SKP239, KCTD7, GPATCH8, ENSG00000257489, ZNF429, LOC101929305, DDHD1, TICAM2, COG1, AC121333.1, ENSG00000225851, RIPOR1, PNMA8A, VASP, SRM,
KMT2B, ACVR2A, BPTF, RPL21P107, CTBS, ENSG00000251304, UBE2G2, OVGP1, TOP2B, RAB40C, LOC105373974, ENSG00000184220, CPA5, PLA2G1B, RCOR1, WARS1, SMAD1-AS2, SLC31A1, PTPRN, LSM8, NAP1L4, WWC2, POFUT3, LOC101927769, CHAF1A,
TEX53, SIGLEC17P, POLR1A, H2AX, RING1, NFATC4, AC007881.3, AL513314.2, AC024651.2, ALDH1A2, DLG5, AL162311.3, FAIM2, ZNF611, ENSG00000274874, LRPAP1, DEAF1, ENSG00000224897, CSDE1, ENSG00000259755, AC001226.1, GTF3C4, COL13A1, AGTRAP, SLC10A3,
APEX2, MTCP1, SALL2, PIGA, ENSG00000253882, BAG6, ENSG00000279201, PLEKHG6, SMIM12, CASTOR2, ENSG00000278991, HNRNPL, PARK7, ENSG00000231762, ASTN2, METTL14, ENSG00000250654, CROCCP2, RNU6-135P, SNX1, SACK1A, ENSG00000228366, HAND2, VPS45, BCLAF1,
FUS, DDX3X, SHH, TMED2, SDC4, TOX, MYBL2, GOLGA2, SMIM1, RTN3, ZPLD2P, TNIP1, CFAP43, DNAJC30, PTAR1, GARIN5A, TUBG2, PSMD4, MIR3910-1, SYCP2L, AC148477.2, NARS1, HUS1, ASB6, UPP2,
HNRNPA1, SEC24A, AC020910.5, LINC00294, OSR2, MTRR, TMOD1, S100A11, SNHG12, FBF1, MRPL55, AKAP10, NGRN, SMIM15, GAPVD1, MIR3153, PPRC1, PRDX5, BOD1L1, ENSG00000217085, EMSY, AC114501.3, KLF14, DNPEP, NUDCD3,
C4orf46, TMEM183A, TMEM18-DT, DRG2, ABHD12B, MMP26, MTF1, CNPY4, ARFIP2, CDR2L, PIGB, PCGF3-AS1, ENSG00000272273, TAF9B, SMIM26, LRPPRC, ENSG00000280340, CLN8-AS1, SLC25A23, ZNF12, CCL28, AAAS, MAPKAPK5-AS1, LOC100631243, SLC39A11,
JPX, RPS9, TET1, TPTEP1, ATP7B, GCNT1, SESN2, RANBP3, HOXD8, AC108673.3, TRIR, ENSG00000255236, MEIOB, ENDOV, CPSF1, NCEH1, ENY2, IL11RA, DALRD3, UBE2F-SCLY, NFE2L1-DT, ATG4D, AGK, AL138762.1, TLCD2,
MTND6P21, PYGL, CTR9, ENSG00000250299, H2BC13, MPV17L2, AMDHD2, ENSG00000105889, ENSG00000236797, ZNF317, MRPS33, ENSG00000278144, AARS2, EIF3B, DEF8, ATG3, BRCA2, ENSG00000224556, SLC22A4, KCNIP4, ZNF250, TJP1, ARMCX6, ENSG00000213393, RNF19B,
UVRAG, ACSM3, MMAB, KCNG1, FBXL4, CDK11B, HAPSTR1, AL360181.4, B3GAT3, GALNT11, BCR, TMEM129, TRIB1, APEH, CSPG4, AC007993.2, ZNF221, ZNF655, COQ8B, DNAJB11, AMPH, AC026471.1, CISD1, TMEM233, MANEA-DT,
SEPTIN7P13, RAD50, N4BP2L2, IL9RP5, SNRPD3, AKIRIN2, CSNK1A1, ZFAND6, ENSG00000250061, KIF2C, MIS12, NUDT21, ENSG00000187988, NRBF2, ZNF462, NET1, GLI4, USP46, SUMF2, ZNF821, AF129408.1, STUB1, KCTD2, AC021549.1, MIR4697HG,
GFRA4, ENSG00000279718, FAM91A1, SMC5, DNAL1, AC092117.1, STMP1, NEPRO-AS1, ZNF701, SYVN1, ENSG00000270332, RAPH1, HILPDA, MEN1, CDH4-AS1, AC010761.2, ENSG00000279609, GORASP2, ENSG00000259923, DPEP1, SYCN, GTF2B, AP001063.1, ENSG00000228265, PUS10,
SLC13A4, MTIF3, ARPC1B, ENSG00000176700, RBX1, ENSG00000235159, TCF12, ACADM, BCL2L1, CA5BP1, APPL2, ENSG00000279306, TSLIG3B, AP001790.1, FAM168B, MCMBP, MYOCOS, DPY19L1, STOML2, FAM219A, STAM, UBQLN1, SOX6, SEC61A2, LAMA5,
COCH, SFPQ, ATP2A1, DENND1B, TPM3, ARAF, LINC02175, POLD3, GABARAP, EVC2, CTPS2, CPSF4, KIF5A, C16orf86, GTF2A2, ZNF195, FLJ12825, BBS1, MALAT1, TYMSP2, NUP107, MON1B, IFT22, AP000769.2, UBE3A,
ARHGAP28, ASCC3, COPE, ENSG00000224616, ZNF628, M1AP, ENSG00000226268, PIPOX, COG6, ANO10, PPAT, OAT, ANKRD34A, CFAP221, EID2B, SKIC3, GPCPD1, NAA10, UBE2S, SAP30BP, ENSG00000260493, FIRRM, ZBTB32, RNU6-390P, DNAJB6,
LCE3A, YAE1-DT, SHC4, KLHDC10, ENSG00000279840, STKLD1, PAXIP1-DT, TRIM6-TRIM34, MRPL11, PIGW, AL359711.2, ENSG00000270419, ENSG00000259577, PADI1, ENSG00000279106, CCER1, ARL6IP1, GPRC5B, CTTNBP2NL, ZNF311, LINC02739, MIR1827, ALG2, CHMP4B, LOC124902723,
BNIP3L, HSPA1L, FMC1-LUC7L2, DUSP14, ZNF211, NEDD8, RNF115, SRPK2, ENSG00000214646, CHCHD7, CIAO2B, DCLRE1C, GTF2F2P2, AGBL3, C6orf120, G3BP1, LINC02901, RNU7-10P, MRPL18, MSI2, ELN, ARHGEF1, RNF213, ENSG00000249539, DOK1,
AC098934.4, MAP1B, LMAN2, NXT2, PCBD2, ENSG00000276206, ERG28, MED26, VPS13C, CNST, TSNAX-DISC1, ANKRD13C-DT, RBM14, CFL1P1, EPS8, KIF15, ENSG00000224157, EEF1A1, BMS1P4-AGAP5, FLJ38576, MDM2, PHLDB1, SCN5A, LACTB2, PTPRZ1,
MAD1L1, MIDEAS, RNF121, TMPO, IFRD2, CCM2, SH2B1, DAZAP2, CAGE1, RN7SL97P, ETS2, ERF, SDAD1, ZNF702P, MAGOHB, MFSD11, ENSG00000267552, SRI, RPL36A-HNRNPH2, LINC00881, SLC43A1, ANGEL1, NASP, TICRR, USP48,
ENSG00000267475, TRNT1, ENSG00000261071, MRPL17, TMEM9B, BORCS7, ZNF599, ERMARD, ACTR3B, RFC4, ENSG00000181135, TERF2, ZNF397, ERVK3-1, CDC45, INTS4, TTC1, ZNF331, KLF3, RPL23P11, ELOA-AS1, DNTTIP1, IRF2-DT, LINC01572, MYBL1,
HSPA6, ELP3, RTF2, RHOG, HSPB6, CNN2P10, RPP21, WTIP, PSMD11, ENSG00000228141, PCSK4, GGH, BPHL, CLINT1, PLEKHG2, ENSG00000282682, SRP68, ALKBH1, VDAC3, SMBD1P, CDC25B, BAZ2B, HCG27, TIMM8A, PRRT1B,
NAA35, THYN1, LHPP, ZC3HC1, DPF2, OR7E90P, PPP1R15B, SAMD4B, ENSG00000174840, LINC01973, BCRP4, ETFA, IPO5, TMEM266, DBF4B, RPL7AP77, ENSG00000176857, PGAM1, ENSG00000250508, NBDY, ENSG00000237753, GPANK1, MEMO1, GATC, INVS,
TMEM138, DYRK3, MAFF, IFT70A, DDX42, TATDN1P1, MIR342, ATP1A1-AS1, ENSG00000244879, ALAS1, ENSG00000250243, ENSG00000205464, ELL2, ZNF233, TRAF6, ENSG00000280187, NSMCE2, SNX17, WHAMM, INTS12, ENSG00000249876, AC012368.1, TMEM200A, SMC2, RREB1,
H4C5, PPP1R37, ENSG00000255663, ZNF341-AS1, NCBP3, ID2, SDSL, PPM1G, ZMYM4, HM13, SUGP1, SLC35A3, AFMID, KCNS2, ENSG00000277544, LZTR1, HDGF, HACL1, PLCB3, GNPDA2, EIF2AP3, MCM3, PRPSAP1, MAN2A2, AC074050.2,
PABIR3, ECD, USP41P, TMEM97, L3MBTL2, CATSPER2P1, MDC1, KDM8, ATP6V0A1, MAST3, CSNK1G2, SLC25A46, ZSCAN30, CITED2, RPL23AP79, HDAC6, MADD, DDIT4, MND1, MED13, CRAT, BLTP3B, GAPDH, ZNF561-AS1, VTI1A,
ENSG00000243024, LINC00391, STAMBP, ENSG00000246250, SDHA, ATXN2L, ENSG00000231743, COL15A1, NUP214, CHCHD1, ENSG00000239985, MED14, ENSG00000271335, PLSCR2, TBC1D13, CNEP1R1, RAE1, GML, THEM6, PLSCR1, MIIP, IFI27L1, TMEM167A, ADAD2, LOC101926964,
CCDC127, RPL23AP50, MRPS18A, WNK1, HCFC1R1, ENSG00000237118, ENSG00000279775, H3C6, ARHGAP44, TMPRSS12, HARS2, ELMO3, CD27-AS1, PDIA4, RNA5SP304, VPS25, WASHC4, ENSG00000248977, DGCR8, STIP1, RIF1, GIN1, CCDC186, GCFC2, SDR16C5,
CFAP52, PTPDC1, PSMA5, BAX, MLLT6, RETREG3, PLAG1, AL117350.1, ZBTB38, STIM2, H3C10, ENSG00000271173, WIZ, ARRDC2, MKRN1, CNOT7, HIST1H3B, VPS37C, ALDH8A1, NDUFA6, DHX9, Z95114.4, VEGFA, VWA5A, ENSG00000232947

Factor: MAPK14 (mitogen-activated protein kinase 14)
